# AKAP8 (A-kinase anchoring protein 8)

Organism: Homo sapiens
Source: ChEA3 tissue library, lung
Content: genes co-expressed with the factor in samples of this tissue

Co-expressed genes (300):
SAFB2 SF1 TYK2 DHX38 SAFB REXO1 SNRNP70 RANBP10 ARHGEF1 ZXDC SRRT SRRM2 FUS KDM2A TENT4A ZNF335 ILF3 SFSWAP SRCAP TAF1C CHKB-CPT1B STK11IP CRAMP1 PPP6R2 UPF1
EWSR1 EML3 SLC7A6 RIPK1 NXF1 LENG8 HDAC7 RBM25 TUBGCP6 CHERP INO80E FBRS AKAP8L PLD2 PPAN-P2RY11 DMAP1 FNBP4 MAN2C1 NBEAL2 TAOK2 HNRNPDL PIEZO1 ZNF316 ASXL1 HNRNPM
TJAP1 TRIM26 ANAPC2 DOT1L SHANK3 ZBTB17 TNK2 LDB1 MAPK8IP3 EME2 GMEB2 DVL3 PHRF1 RGL3 DHX16 SRSF5 WDR6 SLC9A8 BRD2 CDKN1B CLASRP HNRNPH1 DNM2 GABBR1 IRF3
CIRBP CMTR1 RP11-958N24.1 YTHDC1 CDK11A AGAP6 SIN3B MLLT1 MIB2 FAM193B AKAP17A MAML1 TSPYL2 AHSA2P USP19 XAB2 OGA RNF44 NRBP2 GOLGA8A SUN1 NCOA5 E4F1 FHOD1 PPIL2
ELL CLK1 SH2B1 RAVER1 ACIN1 BRPF1 SETD1B RBM6 TMEM259 SRSF11 OSBPL7 RIPOR1 MED15 FAM156A DDX23 PHF2 SEC24C RHOT2 DDX39B PNPLA6 PTBP1 CPSF7 PXN RXRB ATXN2L
MINK1 CCDC93 JMJD7-PLA2G4B FBRSL1 DIDO1 PEX5 INPP5E CXXC1 ATN1 TP53BP2 GNL1 ARGLU1 RP11-1212A22.4 CCDC9 BRD1 DMPK ATP13A1 ZMIZ2 FLYWCH1 MBD6 GIGYF1 ICAM5 EDC4 INTS15 GGA3
JUNB BRD4 CNTROB PPRC1 ELF4 CFAP410 SKI CUL9 APBB3 POM121 CSNK1G2 CREBZF MSL2 ZFP36 CHKB SGSM2 SF3A1 ENGASE NPEPL1 TRABD TAFAZZIN SLC25A28 PNPLA7 MLLT6 CYTH1
PALM3 ATG4B EIF2B5 YJEFN3 TTC13 RFX1 ZMYND15 HDAC1 TAP2 TARDBP EPHB6 PLCG1 CDK9 ULK3 ANKHD1 GPRASP1 KHDRBS1 RAB11FIP3 QRICH1 RBM26 HNRNPH3 EHBP1L1 ZBTB40 TLNRD1 STX16-NPEPL1
CBX7 ZBTB22 MAP3K11 ARHGEF2 CHD3 PCED1A CLUHP3 ZNF692 SBNO2 SETD1A KMT2B TOB2 RBM33 ZDHHC8 LRCH4 MYO15B ARHGAP27 ZNF384 FAM76B GOLPH3 CREBBP NOTCH1 MSL3 ZFYVE27 YJU2B
UBP1 STIMATE-MUSTN1 ZNF276 ALS2CL NCOR2 HNRNPA3 FHIP1B PHC1 JUN GATAD2A ARRDC1 UBTF ACADVL CLSTN3 RNF40 CCNL2 CICP14 RALGDS GAK ERCC5 SLC41A1 ATXN1L NADK MCM3AP ARHGAP45
PRR14 MYO9B GPR75 IL4R SUN2 CTDP1 TMEM94 MZF1 ANAPC4 CAPN15 MATCAP1 LZTR1 PILRB MTERF2 RP11-1212A22.1 CHKA PRPF38B POLG OGFR PHF8 USP36 PHC1P1 POM121C BCLAF1 BAG6
AGAP3 ARAP1 RAPGEF1 GOLGA8B CHAD CLK2 TATDN2 LRRC39 STK25 ZNF263 SELENOO NUMA1 RBM17 ZNF862 DDX17 SH3GLB2 CDK11B RAF1 CCAR2 KIF1C SF3B1 PAF1 MEGF6 PRKD2 NR4A1
